CEBPA (CCAAT enhancer binding protein alpha)
Homo sapiens, ChEA3 tissue library, endocrine glands

Content: genes co-expressed with the factor in samples of this tissue

Co-expressed genes (300):
RP11-452N17.1, CTB-50L17.14, RP11-730A19.5, LSM6, SRPK3, THEMIS, CHAD, KARS1P3, MTND2P31, AC006499.6, OR4L1, SERPINB13, KIRREL2, CDKL4, RP5-1121H13.1, UGT1A4, RP4-775C13.1, CCDC15, ASMT, CYP4F30P, RP11-577H5.5, PMP2, ZNF362, TREX1, NAT16,
COMMD1, MTCO1P11, GP5, RP11-713H12.1, CSMD1, C11orf98, CASK, VNN2, ATRIP, CNOT11, RASGRP4, RPL7AP14, ZNF699, CAPN12, RP11-343C2.9, TRAPPC4, KRT26, PPIL4, TP53AIP1, ACAA2, BPIFB1, CTD-3088G3.8, SLC6A14, MED14, CRABP2,
ZNF835, ELMOD1, NCDN, BRICD5, RPL21P18, COG8, HOATZ, RP11-613M5.2, AKR1B10, BNIPL, AC022210.2, TBP, KARS1, KBTBD2, RP5-1063M23.3, CTD-2206N4.4, CEACAM5, COX17, HNRNPA1P3, AC005154.7, PSMF1, ASAH2B, RP11-302B13.5, UPK3BL1, EEF1AKMT3,
CYC1, ADRA1A, AC005251.3, MVB12A, LRRC36, RND1, ATRAID, VDAC2, AP006285.1, AP006285.2, AC012454.4, RP11-1348G14.1, RRAS, AL645728.1, SEC61G, SMAD5, AC016582.2, EFNA1, ZNF561, PDCD6IPP2, AGBL3, TMEM106A, LPCAT3, CEP44, VIPR2,
PCDHGA6, SLC35A5, ANKDD1A, WIZ, CCDC171, LDLRAD2, FGD5P1, RPS3AP46, TMEM105, DAND5, TMEM134, KLF2P4, POMP, AC009967.3, PGA3, NBR2, SKA1, OLAH, PRORSD1P, BEST1, PIP5KL1, PPP3CA, GTPBP8, RPL21P13, PIH1D2,
NOVA2, CRYM, CROCCP2, FCHO1, TCAF2, SCN2B, DGCR5, GPR161, ZNF90P3, CCNI2, RP11-291L19.1, TBR1, UBAP1, PPIAP21, RP11-267J23.1, MLST8, C19orf25, ABCC6, NIBAN3, RHOXF2B, RPL21P7, NEXN, PTPN2, P3H4, NEK10,
DHX30, ZNF577, SNRPG, RP11-2I17.1, RP11-402K9.1, ZFP64, FBXL8, RNF141, ELP1, ZNF85, HNRNPUL1, NXNL2, A2ML1, TTC7B, MX2, MTND6P4, RRP7BP, THAP6, ADH7, FGD5, SEZ6, ST20, LRRN4CL, TMEM91, TMEM266,
CCDC30, LGALS3BP, SOX13, PEX2, DCUN1D2, TRPM4, CLPX, KRABD5, MGRN1, IRAK4, C16orf54, DDX19A, TMEM143, PKD1L2, WARS2, PNO1, KBTBD12, HSD17B1, POP4, CEP68, CCDC170, PIGR, PLBD1, COX7B, WARS1,
GHR, PSG5, ZNF528, LRRC10, SFXN5, MS4A2, ARRB1, GUSBP1, CCDC146, RP11-407P2.1, INPP5D, PDE3B, SLC22A11, RGS11, SRC, MTND4LP30, SLC2A6, NOP2, PIP5K1B, TOP1, UBE2Q2P1, CCDC51, ST18, AC090498.1, OGG1,
AMER2, FPR2, RDH13, WDR31, FABP2, MTATP6P2, GXYLT1, ARHGEF6, AMN1, RPL23AP53, FKBP3, TMC2, UBL5, TBX4, ARHGAP45, MIOX, TTC19, STAMBPL1, SNAPIN, CEP20, PPP1R13B, BTNL9, SNRPB, CXCR2, PNPLA1,
EIF5AP2, ODAD3, MON1B, ELP3, CDH17, TBC1D10B, PPIAL4C, EIF3E, RPS6P20, ZMAT2, ZNHIT3, ZNF780B, CACNB2, LRRC37A5P, RHBDF2, TMEM117, KATNBL1, ZNF558, RIC8B, FAM184B, ZNF286B, EIF2S1, ALG9, LAIR1, ATP1A4,
CNR2, ZNF707, CDH12, MFN1, CLCN2, FRMPD3, POMK, ZDHHC13, WDR3, CCDC32, G2E3, ZNF254, TCTN2, PAFAH1B2, ANKRD44, KCNK6, B3GALT1, ZNF333, IL15, GCAT, CDIN1, TBCA, ZNF766, AGBL5, RGL1
